Gene list: PC(18:1(9Z)/24:1(15Z))
Species: Homo sapiens
Database: Harmonizome dataset HMDB Metabolites of Enzymes
Link: http://www.hmdb.ca/metabolites/HMDB08125
Set type: metabolite
Association: protein-metabolite associations by manual literature curation
Measurement: association by literature curation

Genes (77):
ABCB4 APOA5 ARFGAP1 ATP10A ATP10B ATP10D ATP11A ATP11B ATP11C ATP8A1 ATP8A2 ATP8B1 ATP8B2 ATP8B3 ATP8B4 ATP9A BDH1 CEPT1 CHKA CHPT1 CLC LCAT LPCAT1 LPCAT2 LPCAT3
LRAT LYPLA1 LYPLA2 MOGAT2 PCTP PCYT1A PCYT1B PEBP1 PEBP4 PEMT PITPNA PITPNB PITPNM1 PITPNM2 PITPNM3 PLA2G10 PLA2G12A PLA2G12B PLA2G15 PLA2G1B PLA2G2A PLA2G2C PLA2G2D PLA2G2E PLA2G2F
PLA2G3 PLA2G4A PLA2G4B PLA2G4C PLA2G4D PLA2G4E PLA2G4F PLA2G5 PLA2G6 PLB1 PLCD3 PLD1 PLD2 PLD3 PLD4 PLD6 PLSCR1 PLSCR2 PLSCR3 PLSCR4 PLSCR5 PLTP PNPLA6 PTDSS1 SCGB1A1
SGMS1 SGMS2
